microRNA set: leukemia inhibitory factor receptor activity (GO:0004923)
Species: Rattus norvegicus
Database: miEAA, GO Annotations indirect mature

microRNAs (1):
- rno-miR-17-5p
